Organism: Homo sapiens
Source: Alliance of Genome Resources disease annotations
Evidence codes: IAGP association of genotype and phenotype; IEA electronic annotation

Associated genes (1):
- WAC (WW domain containing adaptor with coiled-coil): implicated via orthology, IEA based on wcy (Dme) | implicated, IAGP

Disease: DeSanto-Shinawi syndrome
A syndrome that is characterized by global developmental delay apparent in infancy or early childhood and associated with characteristic dysmorphic facial features, such as broad forehead, depressed nasal bridge with bulbous nasal tip, and deep-set eyes and that has material basis in heterozygous mutation in the WAC gene on chromosome 10p11 or deletion at chromosome 10p12-p11.
Identifier: DOID:0081126
Synonyms: DESANTO-SHINAWI SYNDROME DUE TO WAC POINT MUTATION; DESSH; developmental delay, behavioral abnormalities, facial dysmorphism, and ocular abnormalities; Facial dysmorphism-developmental delay-behavioral abnormalities syndrome due to 10p11.21p12.31 microdeletion; Facial dysmorphism-developmental delay-behavioral abnormalities syndrome due to WAC point mutation; WAC-RELATED CONDITION
Parent terms: is a autosomal dominant disease; is a syndrome; is a Muscle Hypotonia; is a Developmental Disabilities; is a Eye Abnormalities; is a Craniofacial Abnormalities
